Phenotype: Delayed eruption of primary teeth
Species: Homo sapiens
Database: Human Phenotype Ontology gene annotations
Description: Delayed tooth eruption affecting the primary dentition.
Identifier: HP:0000680
Synonyms: Delayed eruption of baby teeth; Delayed eruption of deciduous teeth; Delayed eruption of milk teeth; Delayed primary teeth eruption; Late eruption of baby teeth; Late eruption of milk teeth
Parent terms: is a Delayed eruption of teeth; is a Abnormal primary tooth morphology

Genes with this phenotype in their diseases (18):
- LEMD2 (LEM domain nuclear envelope protein 2): Marbach-Rustad progeroid syndrome (OMIM:619322, 2/2)
- ERCC1 (ERCC excision repair 1, endonuclease non-catalytic subunit): Cockayne syndrome type 2 (ORPHA:90322, occasional)
- CBFB (core-binding factor subunit beta): cleidocranial dysplasia 2 (OMIM:620099, 2/7)
- EDNRA (endothelin receptor type A): mandibulofacial dysostosis with alopecia (OMIM:616367, 1/4)
- ERCC4 (ERCC excision repair 4, endonuclease catalytic subunit): Cockayne syndrome type 1 (ORPHA:90321, occasional)
- RAI1 (retinoic acid induced 1): Smith-Magenis syndrome (ORPHA:819, very frequent)
- CAMK2B (calcium/calmodulin dependent protein kinase II beta): intellectual developmental disorder, autosomal dominant 54 (OMIM:617799, 1/10)
- ERCC8 (ERCC excision repair 8, CSA ubiquitin ligase complex subunit): Cockayne syndrome type 1 (OMIM:216400); Cockayne syndrome type 1 (ORPHA:90321, occasional); Cockayne syndrome type 2 (ORPHA:90322, occasional)
- ANKH (ANKH inorganic pyrophosphate transport regulator): craniometaphyseal dysplasia, autosomal dominant (OMIM:123000, 1/1)
- MAU2 (MAU2 sister chromatid cohesion factor): Cornelia de Lange syndrome 7 (OMIM:621570, 1/1)
- NDUFB11 (NADH:ubiquinone oxidoreductase subunit B11): linear skin defects with multiple congenital anomalies 3 (OMIM:300952, 1/2)
- ERCC6 (ERCC excision repair 6, chromatin remodeling factor): Cockayne syndrome type 2 (OMIM:133540); Cockayne syndrome type 1 (ORPHA:90321, occasional); Cockayne syndrome type 2 (ORPHA:90322, occasional)
- IKBKG (inhibitor of nuclear factor kappa B kinase regulatory subunit gamma): Incontinentia pigmenti (ORPHA:464, frequent)
- TM2D3 (TM2 domain containing 3): neurocardiorenal malformation syndrome (OMIM:621379, 1/1)
- FGFR2 (fibroblast growth factor receptor 2): LADD syndrome 1 (OMIM:149730)
- ITPR3 (inositol 1,4,5-trisphosphate receptor type 3): immunodeficiency 133 (OMIM:621254, 1/1)
- RUNX2 (RUNX family transcription factor 2): cleidocranial dysplasia 1 (OMIM:119600)
- CTSK (cathepsin K): Pycnodysostosis (ORPHA:763, occasional); pycnodysostosis (OMIM:265800)
